Compound: WAY-352196
Species: Homo sapiens
Database: Probes & Drugs

Targets (14):
- BLM (BLM RecQ like helicase): biochemical pActivity 4.74
- FBXO3 (F-box protein 3): biochemical pActivity 4.75
- FFP: biochemical pActivity 4.55
- KDM4E (lysine demethylase 4E): biochemical pActivity 4.55
- KMT2A (lysine methyltransferase 2A): biochemical pActivity 4.6
- L3MBTL1 (L3MBTL histone methyl-lysine binding protein 1): biochemical pActivity 4.55
- MAPT (microtubule associated protein tau): biochemical pActivity 4.7
- MCL1 (MCL1 apoptosis regulator, BCL2 family member): biochemical pActivity 5.5
- MEN1 (menin 1): biochemical pActivity 4.6
- PKM (pyruvate kinase M1/2): biochemical pActivity 4.7
- POLB (DNA polymerase beta): biochemical pActivity 5.45
- RECQL (RecQ like helicase): biochemical pActivity 4.65
- TDP1 (tyrosyl-DNA phosphodiesterase 1): biochemical pActivity 5.1
- TGR: biochemical pActivity 5.55
